microRNA set: SLC15A2
Species: Homo sapiens
Database: miEAA, NPInter mature

microRNAs (18):
hsa-miR-125b-2-3p, hsa-miR-1261, hsa-miR-155-3p, hsa-miR-29b-1-5p, hsa-miR-29b-2-5p, hsa-miR-3122, hsa-miR-3173-3p, hsa-miR-326, hsa-miR-330-3p, hsa-miR-33a-3p, hsa-miR-412-3p, hsa-miR-4251, hsa-miR-4312, hsa-miR-433-3p, hsa-miR-589-3p, hsa-miR-616-3p, hsa-miR-766-3p, hsa-miR-942-5p
